Organism: Homo sapiens
Source: MSigDB 2026.2.Hs, GO molecular function

Members (1626):
MAPK13, TAOK2, GEM, NEK4, RRAS2, ARL4C, MARS2, ACVR1C, ATP5F1D, MYO3A, PCK1, PRKAA1, GBP3, ACSS1, KIF7, GNL3L, DHX57, PSMC2, ABCB4, ABCF3, MYH3, STK36, RAB33B, BUB1, HELLS,
CNBD2, PRKCB, HS3ST5, ASPDH, TUBB2A, STK25, EPRS1, GTPBP8, OBSCN, ABCD2, FCSK, LSG1, RRAD, SIK1, ATP8A2, PYGL, MCM9, GNAI3, DHX34, SYN2, RASL10B, EIF5B, POPDC3, DYNC2H1, ITM2C,
SEPTIN6, TNNI3K, DDX59, AK6, EPHA4, PRKACB, PRKAR1B, DDX21, PDE10A, SAMHD1, ERCC6, BMPR1A, HK1, SIRT2, PRKCI, MYO16, MSH6, ATL3, PNKP, TUBB6, TUBA1B, AKT3, GSK3B, RAB5B, ALDH1A3,
GPD1, RAB5A, SYN3, PKDCC, RRAS, DDX46, TUBA8, ACACA, KIF20A, ABCC11, HLTF, MCM3, HADHA, TRIP13, RHOC, PRKCZ, IFIH1, THG1L, TAP1, ABCA9, DDR1, CLK3, DDX12P, CDC42BPA, POR,
EPHB3, CHD7, RHOH, SEPTIN14, RHOJ, SGK2, CDK15, UBA2, DAPK1, PDK2, KIF2B, BTAF1, DCAKD, RIMKLA, MYH11, YME1L1, RIT1, UCP2, JAK1, LONP2, NME7, DNAH11, ABCC3, ULK4, TEC,
MOV10L1, GCH1, GBP7, STK35, NPR1, CHEK2, ANXA6, MYH8, MKNK1, TAOK3, SMARCA4, MAP3K2, CCT8L1P, MYO1F, CDKL2, PIKFYVE, GET3, KIF2A, ATP1A2, MAPK9, AKR7A3, RAD51D, KIF15, MAT1A, HARS1,
WNK1, DGUOK, NOX5, RAB3B, DECR1, MKNK2, STING1, CDKL4, MTG2, CDK1, FICD, TRPM4, MARK3, MSH4, HSP90AB1, KIF14, RANBP17, MCM4, RAB2B, GTPBP4, IRAK4, SAR1B, DHX16, SLC19A1, ATP12A,
CAMK1G, TSSK2, GBP2, GAK, DDX3X, KATNAL2, RAB25, FER, RIGI, AK1, HRAS, RABL6, NPR2, MYH6, ALPK2, TOP2B, YES1, ROR2, ABCC2, CDC42BPG, DHX9, MAPK15, CAPRIN1, SWAP70, DDX28,
LBR, RAF1, TREX1, CHD6, GTPBP3, CNGA2, SIRT6, BMPR1B, TUBA1A, RAB43, CSNK1E, HELZ, CDK9, PRKG1, BMPR2, ORC1, BCS1L, SIRT3, RUNX1, LIG1, TARS1, IFT27, DDX1, MYO9B, DNAJA3,
RPS6KA3, RAB39B, SIRT4, TTBK1, CFAP45, PRKCG, RAB36, DYRK1A, VRK3, STK33, MMAA, EFTUD2, RASL12, AK3, REM2, ABCC9, TUBE1, KIF28P, RABL2B, RAB6A, TUBB2B, TRPM7, DNAH2, DHX36, IDH3A,
MARK4, CSNK1D, AFG3L2, ATP8B4, PDE6H, DDX42, ERBB3, P2RX5, RAB37, DDX50, BRSK2, RND3, LRRK2, PIF1, TLK1, ARF1, FBP1, PRKD3, PLK5, HADH, SEPTIN3, WARS2, WEE2, MTHFS, SRPK3,
CMPK1, HK2, RHEB, ERAS, DDX11, MAPK12, MOS, PSKH2, HSPE1, MAPK4, RAB20, RHOBTB1, TCP1, PTK6, TEK, YARS2, SEPHS2, ATAD3B, STK32A, MAP3K9, DNAH5, HSPA7, SGK1, GSR, EIF4A1,
DDX10, TRAP1, IKBKB, MCCC1, EEF2K, APAF1, LARS1, MAP3K19, DDX49, DNAH8, UBE4B, CNGA4, UCP1, ITK, ERCC6L, PDE2A, MTPAP, MCM8, RAB6C, KIF16B, IDH3B, DDX52, NEK7, CHD8, PRKX,
KIF27, PHKG1, KIF19, EPHA5, EPHA10, ATP2B3, RABL2A, GTPBP6, SUPV3L1, PARS2, EHD2, IARS2, ABCA7, NUAK2, CARS1, AFG1L, CRACR2A, PRPS1L1, ALDH1A1, PI4K2A, ULK3, BCKDK, CTBP2, EIF2S3, SEPTIN7,
MX1, TSSK3, STK10, OAS2, KHK, DDX19A, ARL5C, RAC2, RIT2, RAD51B, SULT1C3, GSK3A, TRPV1, BRSK1, CSNK1A1L, EPHB2, EPHA1, MORC2, DHFR2, PRKCE, ARL11, RPS6KA4, MYO10, ABCB5, DNAH3,
KCNJ1, ABCA6, ARF3, TGFBR1, RHOT2, GUCY2D, EFL1, SEPTIN12, CHST12, PCK2, STK31, FES, FPGS, MAPKAPK2, TNK2, P2RX2, SNRNP200, HIPK3, TOR3A, CHD1, KARS1, HSPA1B, RPS6KA2, DIRAS1, RRAGA,
MINK1, RAB41, PDE4A, PRKAG2, EPHA2, KIF4A, RAB40A, KIF5A, DHX8, MARK2, TLK2, CSNK1G2, CAMK2G, H6PD, RAB24, MAP3K5, GNL3, EIF4A3, PLK3, FLT3, CLK2, CDC123, RASL10A, REM1, PRKAG3,
TESK2, TUBG1, GNA11, CNGB1, NKIRAS1, NAV3, ATP4A, CCT2, BMP2K, MAP3K21, CHD9, RHOBTB3, DRG1, TUBG2, MET, GARS1, PTK2B, RRM1, HSPA9, EIF2AK2, KIFC1, LMTK3, ME3, TTF2, ZAP70,
CNGA1, PLK1, MUSK, DNAH6, DHX29, STK40, ARL4A, CAMK1D, CHST15, ABCC5, IGHMBP2, FGFR1, TAP2, MLKL, AK7, DDX51, FIGNL1, PINK1, TOR4A, DUOX1, CLP1, MYO1G, MAP4K1, ANKK1, OLA1,
SCYL1, CNGB3, CAMK2A, EHHADH, ILK, PAK6, ERN1, CPLANE2, KIF13B, RRAGB, DCLK2, TRIO, CBR3, ADSS2, LANCL2, EIF4A2, GNAL, CAMKK2, STK24, SUCLG2, SAR1A, ABCA12, VPS4B, UPF1, ATP6V1A,
RAB8B, FANCM, MAP3K12, PC, ARL8A, RIPK4, ACVR1, RAB7B, EPHB1, GCLC, RAB14, P2RY1, NOS1, RASEF, TGFBR2, PDK4, GAL3ST4, TUBB8B, PIM2, TUBA4B, PRKAR2A, EHD1, VRK2, URGCP, EEF1A2,
ABL1, POPDC1, ACVRL1, PFKM, NARS1, MAP3K1, RAD54L, DDX27, JAK3, NTRK2, ABCA8, PAPOLA, TUFM, PCCA, KIF1C, STYK1, ERCC3, SULT2A1, ASCC3, MAP3K10, MYLK3, TUBB1, RFC4, PDE4D, ABCG5,
ATP2B1, CDK19, YTHDC2, DYNC1H1, CAMK2D, POMK, STK32B, MTG1, PEX6, PFKFB3, ABCC6, SEPTIN1, EIF2AK3, EIF2B2, STK11, NEK10, CDK14, EIF2AK1, FIGNL2, RHOF, PRKG2, RAB18, CDK20, RFC5, DDX60,
PRKAR2B, HSD11B1, ATP6V1B2, NOX1, ADH4, VRK1, TKFC, ARF6, GNL2, PRKAR1A, TOR1A, MYO7A, EEF1A1P5, NSF, CILK1, EHD3, ATP11A, CSF1R, ATP7A, KIF18B, CCT3, EIF2AK4, NME2, KIF6, AARS2,
BRIP1, ATP13A3, NRK, ERBB2, STK32C, HBS1L, DNAH17, CRYL1, SMC4, KATNA1, MYLK2, LRRK1, MYO6, KSR2, ATP11C, RHOD, GNAI2, ATAD2, MYO19, OAS1, KIF4B, GNAS, ULK1, AK8, EP400,
KIF24, AK2, CHORDC1, SMC3, FAM114A2, RHOG, ABCC12, KIF22, ERCC2, TOR2A, SIK3, ABCB11, RASD1, LATS2, DNAH10, CHD5, ATP13A5, ADSS1, PASK, RAB4A, GART, NDUFS2, MAPK11, TDG, SMC2,
ATP2A3, CCT4, STRADB, AARSD1, RAB40AL, LIG4, STARD9, OXSR1, GRHPR, KRAS, ARFRP1, ROS1, HSP90AA1, RIMKLB, MTHFD1, AK9, DHX37, ALK, CDC7, KIF5C, GAL3ST3, YARS1, MYH1, HSD17B8, RAB3D,
AKT1, CSNK1A1, CDK10, MASTL, SORD, DDX47, RAB6B, RAC1, KIF25, CAMKK1, NEK1, TSSK6, PDK3, DGKZ, HSP90AA4P, ERAL1, GALK1, GIMAP4, DDX31, MYO1D, HUNK, STK16, ARL2, GRK1, SYK,
KIF1A, DDX19B, AKT2, MERTK, HK3, GRK7, NEK9, RHOBTB2, GFM1, HIPK2, DNAJA1, ALDH9A1, RALA, PDE11A, MSH2, TUBB4B, MAPK6, RPS6KB1, ABCE1, HSP90AB2P, RAB33A, RAB40C, ARL17B, TIE1, DPYD,
LMTK1, TP53RK, FMO1, AK5, CLK1, BMX, PANK2, ARL1, CAT, MYO5B, HSPA2, PNPLA8, RIPK3, DMC1, HSP90AA5P, HIBADH, LONP1, KIF13A, AIFM1, AGAP1, MLH3, PPIP5K2, CARS2, NDUFV1, NOS2,
MAP3K15, KIF21A, MYH15, BRAF, MYO15A, CDKL1, RAP2A, TXK, NNT, ABCF1, SEPTIN11, RHOB, UCK1, RECQL, NAIP, BBS10, MLH1, GNA13, PNCK, COQ8A, LIMK2, PFKFB4, KIF18A, BDH2, TUBB,
ERN2, SMARCAL1, SLK, DNAH9, ITPR3, PMVK, DYRK3, NKIRAS2, MAP2K7, CFTR, SGK3, HSD11B2, SEPTIN2, HCN1, GNAI1, ATP10B, RUVBL2, CDK11A, FKBP4, CHD3, DTYMK, ATL2, PSMC5, MYO1A, IPPK,
RUNX2, CSNK2A3, ATP1A1, DNM1P34, SARS1, DHCR7, CRYM, SEPTIN8, POPDC2, SMC1A, FGFR3, MOK, NLRP3, MCM7, SPG7, ATP2B4, TESK1, GSS, ALDH1B1, PRKAA2, SEPTIN9, PRKAG1, RAB27B, CDK11B, DDX41,
RAB7A, ABCB8, STK38L, RAB23, RAB40B, DHX30, RAB1A, TUBA3E, DDX60L, TUBD1, MCMDC2, STK39, EPB42, FYN, KIF21B, NRBP1, CENPE, RAB29, IRAK1, TWNK, AURKA, UXS1, PANK3, TDRD9, ATAD1,
ATP8B2, RPS6KA5, MAP4K5, GRK2, NRAS, KIF9, SEPTIN4, PDE4B, KIF1B, MAPK7, DNAH7, TUBA1C, UCK2, MYO1B, ATAD5, CDK2, DSTYK, GLUD1, TUBA3D, CAMK2B, DDX23, VWA8, FLT4, ARHGAP35, SPO11,
FGFR4, DDX17, DNAH14, PAK3, MYLK4, MYO7B, IDH2, IKBKE, GVINP1, FBH1, ABCG8, DICER1, DAPK3, KIF23, P2RX4, ME1, RAB42, ACACB, HARS2, GIMAP7, DHFRP1, ATP1A3, GNA14, MTREX, TK2,
HSPA1L, TDRD12, PARP14, ABCA2, PKN1, SCG5, DNAH1, ATAD3C, ABCC10, P2RX7, WARS1, PRKCQ, EIF4G1, ARHGEF5, ARAF, STK17B, GFM2, RPS6KC1, TTN, IARS1, PIK3R4, RASL11B, DNM1, TUBA3C, MYH10,
CCT5, MAP2K1, RAB38, GIMAP6, MIEF1, MYH9, ABCG1, SBK1, CBR4, TM7SF2, TOP1, ARL6, MYO1E, CDC42, RAC3, SRP54, ATP13A2, UCKL1, PTK2, AURKB, GIMD1, KATNAL1, EPHA6, TBCK, HACL1,
MAP3K11, RIPK2, RAPGEF3, SUCLA2, WRN, HSPA8, GMDS, STK38, DNM2, HKDC1, PBK, KIF26B, MX2, P2RX3, MYH14, SARS2, PEX1, UGDH, ABCF2, NT5C2, ABCB9, RAB13, SKIC2, DDX4, IDH3G,
FARS2, IRAK2, DYRK1B, RNGTT, RAB9A, GNAT3, BLM, MAPK10, RIOK2, ARL13A, CCT8L2, ARL5B, TPK1, DDX54, TTK, NOA1, TOR1B, GRK6, RAB3C, ARL5A, KIF3B, NEK3, MAP2K6, RARS2, CDK13,
MYH13, NUAK1, TRNT1, MYH2, FRK, RAB15, MAP3K7, HSP90AB4P, P2RX6, GTPBP1, ACOT12, QDPR, INSRR, RIOK3, RPS6KA6, DHX40, PMS2, ROCK1, RAB35, DCK, ATP9B, PHKG2, ATP2A2, RAD51C, STK4,
NLRC4, DIRAS2, TUBB3, ATP2C1, HIPK1, KIF3C, CNGA3, BTK, VARS2, FARSB, MATK, KIF26A, CDK4, AURKC, TYK2, SMARCA2, PHGDH, DDX39B, HSPH1, EPHA3, LIMK1, NTRK1, TYRO3, GSPT1, RAB2A,
KIF5B, RECQL5, PPP5C, SLC22A4, SLC22A5, IDE, GIMAP1, DDX5, GUCY2F, ATRX, BMS1, MELK, HASPIN, RSKR, MAP4K3, UST, STK17A, KIFC2, RAB32, SEPTIN10, SMARCA5, IDH1, XRCC2, NUBP1, TARS2,
ARL14, LTK, MYO5A, RAP2B, ATP5F1A, GNAT2, TOP2A, NUDT6, MYO5C, RHOV, MAP3K4, DDX20, NTRK3, ALDH2, ACLY, CPS1, RTEL1, DNAJA2, CHD2, PSMC4, IGF1R, DDX24, MAPKAPK3, CTBP1, PANK1,
SEPTIN5, PRKACA, SEPHS1, EARS2, RABL3, MCM6, RAPGEF4, ALPK3, TARS3, IRAK3, SYN1, RASL11A, PLK2, PKN2, AAK1, DRG2, MFN1, PRKD1, PAPSS2, CLK4, SRPRA, RUNX3, CAMK1, NEK8, HIPK4,
TUBB8, PARP1, DDX18, RNF112, MAPKAPK5, RYR1, FIGN, PFKFB1, ATP8B3, GBP1, MAST3, ATP10A, GNA12, SRPRB, NOL9, CSNK2A1, ARL13B, ZRANB3, RALB, MSH3, CDK8, P2RX1, ARL16, MAP2K4, MAST2,
PRKD2, MYO1H, RNASEL, TNIK, CASK, ABCB7, PFKFB2, CAMK4, NME1, SLC12A4, LYN, RAB28, CSNK2A2, HSP90AA2P, EGFR, SPAST, EEF1A1, LMTK2, SULT1A1, CIITA, RFC1, SRR, MFN2, DCLK3, OPA1,
LDHB, SIRT5, CDK6, MYO1C, AARS1, NEK6, ARL3, RAB19, APRT, ABCA10, DHX58, MYH7, HSPA1A, RAP1B, KIT, HMGCR, DDX25, PDXK, PSMC3, EPHB4, DHX38, PRKACG, ABCG4, ARL9, GNAT1,
GCK, TRIT1, ABCA13, PRPS2, ATP2A1, GUF1, MAP4K2, HSPA4L, ARL10, RAB11B, FMO4, PDE6G, LCK, KCNJ11, RAB44, RAB1C, RASD2, TAOK1, CARNS1, EHD4, HSPA5, MAP2K5, RAP2C, MYO18B, ATP9A,
CDKL5, CLPX, CDK17, ARF5, HYOU1, TSSK1B, PMS1, SCYL2, ABCD4, GBP4, ATP8A1, DALRD3, PLK4, CDK18, DNAJC27, DIRAS3, PAN3, DYNC1LI1, DUS2, ARL4D, RNLS, MYH4, KIF3A, ABCA3, POLQ,
TWF1, AMHR2, GNA15, SCYL3, DNAJA4, ABCD3, DHFR, DNHD1, ACSS2, VPS4A, MAP4K4, PPIP5K1, TK1, ATP13A1, GLYR1, ABCC8, ATP7B, PRKCD, GBP6, HPGD, RAB5C, NOS3, PFKL, ATP6V1B1, ATAD3A,
CHEK1, RAB26, AOX1, RAB22A, SRMS, WNK4, EIF2S3B, FLT1, VCP, HSPD1, RAB27A, IRGM, SIK2, NEK11, ATP1A4, DDX53, PSKH1, CCT6A, STKLD1, DARS2, STK3, OAS3, TBK1, RAD51, GNAQ,
TRPM6, TEX14, CDK3, DNM1L, HSPA13, MCM5, MVK, SIRT7, CCT8, PDGFRB, CHD1L, ARL15, GNL1, CAMKV, EEFSEC, RAB1B, ARL8B, DCLK1, BBS12, ABCG2, HNRNPU, MAP3K14, PAPSS1, DNM3, SPHK1,
NADSYN1, MAP2K2, SRPK1, CHD4, KIF20B, CDK12, MAT2A, PIM3, PGK1, KDSR, ABCC1, ABCB6, PIM1, CLPB, NAT10, ATP2B2, QARS1, ALPK1, RAB4B, ACVR2A, SMARCAD1, ARFIP2, GBP5, PAK5, ACTC1,
PAK4, FMO3, KIF2C, GNAZ, CDK5, ACVR2B, UHMK1, RHOQ, CNNM2, SIRT1, NEK2, RHEBL1, RAB31, PGD, GUK1, CSK, FGFR2, MYO9A, RFC2, AXL, ABCB10, G6PD, MFHAS1, ATP13A4, AK4,
MAPK1, SHPRH, MAST4, DDX56, PSMC6, HSPA14, NRBP2, PDGFRA, HFM1, RAB10, RIOK1, SBK2, JAK2, RRAGC, ATL1, CRYZ, MTRR, MYO3B, ATP10D, RHOA, RND2, GMPPB, NME3, NLRP1, GSPT2,
EPHA8, RPS6KL1, FARSA, NDOR1, PANK4, RAB8A, DDR2, EEF2, PDPK1, ALDH18A1, PTPA, MAP3K3, TSSK4, DRC11, FMO2, ASS1, DDX39A, RRAGD, ABCC4, PDIK1L, SPEG, NUBP2, DDX3Y, HSPA4, PRPS1,
DMPK, ATP5F1B, BLK, ULK2, HSP90B1, MPPED2, RPS6KA1, TNK1, NUBPL, GUCY2C, ABCA4, SMARCA1, CCT7, ARF4, RAB9B, MYLK, EPHB6, PRKCA, KIF11, STRADA, C8orf44-SGK3, GIMAP2, NVL, RND1, VARS1,
PIP4K2B, ABCB1, RUVBL1, AFG2B, GRK4, KCNAB1, TUBA4A, PSMC1, GMPS, GTPBP2, SMC1B, ATAD2B, ATP11B, ITM2B, MST1R, ABCA5, ATP8B1, DARS1, RAB17, MAPK3, INSR, RAD54B, GRK3, ME2, DDX6,
CIT, MAP3K8, ATP2C2, SMCHD1, RAB11A, PDE5A, ENPP1, IRGC, SRD5A1, RBKS, GNAO1, MSH5, EPHA7, FGR, FMO5, DDX43, PKN3, ABCD1, XRCC3, CYBB, AGAP2, ACTA1, MAP3K13, ACVR1B, TUBB4A,
NEK5, ITPK1, MYH7B, KALRN, CDKL3, PGK2, RAP1BL, HELQ, KSR1, KDR, ROCK2, GALK2, TGM2, DHX33, RERG, DDX11L8, MAPK8, RET, MAP3K6, NLK, LIG3, PKMYT1, RAB39A, CHUK, RAB3A,
GIMAP5, NARS2, RIPK1, SNRK, COASY, WRNIP1, HCK, GPD1L, RICTOR, CCT6B, SRC, CSNK1G3, NIM1K, DNAH12, AGAP3, KCNJ8, RAB21, DYRK2, SRL, NDUFA13, RHOT1, WEE1, CHTF18, SRCAP, TRIM23,
INO80, MARS1, MAST1, ERCC6L2, RAN, TWF2, RAB34, PRP4K, HSPA6, N4BP2, MAP2K3, RAP1A, MARK1, PAK1, ABCA1, MDN1, ABL2, PAK2, SRPK2, MRAS, CSNK1G1, RPS6KB2, RAD54L2, LATS1, GAPDHS,
RHOU, HSP90B2P, WNK2, KIF12, RARS1, WNK3, PRKCH, RERGL, ERBB4, GIMAP8, NOD2, KIFC3, RAB30, RAB12, GLUD2, SBK3, TTBK2, MKKS, CDK7, DYRK4, MAP3K20, DHX15, DDX55, MTIF2, RAB6D,
PARP15, LARS2, TRIB3, RAPGEF2, TUBAL3, MTHFD1L, CDK16, DAPK2, GAPDH, RECQL4, STK26, AFG2A, MAPK14, GRK5, PFKP, GTPBP10, MAK, KIF17, HSP90AB3P, DRC11L, CAD, HSD17B1, MCM2, SPR, CDC42BPB,
MYO18A

Set: GOMF_PURINE_NUCLEOTIDE_BINDING
purine nucleotide binding
Exact source: GO:0017076
